# GOMF_PROMOTER_SPECIFIC_CHROMATIN_BINDING

Organism: Mus musculus
Source: MSigDB 2026.2.Mm, GO molecular function

promoter-specific chromatin binding

Members (97):
- Taf1 (TATA-box binding protein associated factor 1)
- Setdb1 (SET domain, bifurcated 1)
- Msl3l2 (MSL3 like 2)
- Ndn (necdin, MAGE family member)
- Morf4l2 (mortality factor 4 like 2)
- Rest (RE1-silencing transcription factor)
- Sox10 (SRY (sex determining region Y)-box 10)
- Nipbl (NIPBL cohesin loading factor)
- Eed (embryonic ectoderm development)
- Suz12 (SUZ12 polycomb repressive complex 2 subunit)
- Chd7 (chromodomain helicase DNA binding protein 7)
- E2f4 (E2F transcription factor 4)
- Rbl1 (RB transcriptional corepressor like 1)
- Dnmt1 (DNA methyltransferase 1)
- Foxo4 (forkhead box O4)
- Pcgf1 (polycomb group ring finger 1)
- Runx1 (runt related transcription factor 1)
- Ikzf3 (IKAROS family zinc finger 3)
- Stat5a (signal transducer and activator of transcription 5A)
- Ercc1 (excision repair cross-complementing rodent repair deficiency, complementation group 1)
- Zfp609 (zinc finger protein 609)
- Hm629797 (cDNA sequence HM629797)
- L3mbtl2 (L3MBTL2 polycomb repressive complex 1 subunit)
- Med1 (mediator complex subunit 1)
- Hsf1 (heat shock factor 1)
- Ercc4 (excision repair cross-complementing rodent repair deficiency, complementation group 4)
- Pcgf2 (polycomb group ring finger 2)
- Kdm1a (lysine (K)-specific demethylase 1A)
- Ehmt2 (euchromatic histone lysine N-methyltransferase 2)
- Gtf2f1 (general transcription factor IIF, polypeptide 1)
- Pou4f2 (POU domain, class 4, transcription factor 2)
- Sirt1 (sirtuin 1)
- Hnf1b (HNF1 homeobox B)
- Ercc3 (excision repair cross-complementing rodent repair deficiency, complementation group 3)
- Myod1 (myogenic differentiation 1)
- Trp53 (transformation related protein 53)
- Lhx3 (LIM homeobox protein 3)
- Nfe2l1 (nuclear factor, erythroid derived 2,-like 1)
- Esr2 (estrogen receptor 2 (beta))
- Trim33 (tripartite motif-containing 33)
- Irf3 (interferon regulatory factor 3)
- Bmi1 (Bmi1 proto-oncogene, polycomb ring finger)
- Hnrnpu (heterogeneous nuclear ribonucleoprotein U)
- Zfp683 (zinc finger protein 683)
- Wdr13 (WD repeat domain 13)
- Foxc2 (forkhead box C2)
- Atf4 (activating transcription factor 4)
- Hdac2 (histone deacetylase 2)
- Fos (Fos proto-oncogene, AP-1 transcription factor subunit)
- Morf4l1 (mortality factor 4 like 1)
- Smad3 (SMAD family member 3)
- Gtf2b (general transcription factor IIB)
- Atf2 (activating transcription factor 2)
- Esr1 (estrogen receptor 1 (alpha))
- Polr2a (polymerase (RNA) II (DNA directed) polypeptide A)
- Dhx9 (DExH-box helicase 9)
- Nr3c1 (nuclear receptor subfamily 3, group C, member 1)
- Mecp2 (methyl CpG binding protein 2)
- Zic3 (zinc finger protein of the cerebellum 3)
- Pparg (peroxisome proliferator activated receptor gamma)
- Taf5 (TATA-box binding protein associated factor 5)
- Macroh2a1 (macroH2A.1 histone)
- Prdm15 (PR domain containing 15)
- Ahr (aryl-hydrocarbon receptor)
- Fosl1 (fos-like antigen 1)
- Ddx5 (DEAD box helicase 5)
- Ppargc1a (peroxisome proliferative activated receptor, gamma, coactivator 1 alpha)
- Nup98 (nucleoporin 98)
- Usp3 (ubiquitin specific peptidase 3)
- Egr1 (early growth response 1)
- Ctcf (CCCTC-binding factor)
- Taf10 (TATA-box binding protein associated factor 10)
- Rbl2 (RB transcriptional corepressor like 2)
- Mybl1 (Myb proto-oncogene like 1)
- Nrl (neural retina leucine zipper gene)
- Yy1 (YY1 transcription factor)
- Prdm1 (PR domain containing 1, with ZNF domain)
- Trp63 (transformation related protein 63)
- Tcf7l2 (transcription factor 7 like 2, T cell specific, HMG box)
- Stat1 (signal transducer and activator of transcription 1)
- Trp73 (transformation related protein 73)
- Ep300 (E1A binding protein p300)
- Trim28 (tripartite motif-containing 28)
- Pdx1 (pancreatic and duodenal homeobox 1)
- Msl3 (MSL complex subunit 3)
- Gadd45a (growth arrest and DNA-damage-inducible 45 alpha)
- Hdac1 (histone deacetylase 1)
- Zfp750 (zinc finger protein 750)
- Isl1 (ISL1 transcription factor, LIM/homeodomain)
- Foxo1 (forkhead box O1)
- Ezh2 (enhancer of zeste 2 polycomb repressive complex 2 subunit)
- Klf4 (Kruppel-like transcription factor 4 (gut))
- Gli2 (GLI-Kruppel family member GLI2)
- Foxc1 (forkhead box C1)
- Hdac4 (histone deacetylase 4)
- Zc3h4 (zinc finger CCCH-type containing 4)
- Kat8 (K(lysine) acetyltransferase 8)

Exact source: GO:1990841
